# MP_ABNORMAL_COMPACT_BONE_MORPHOLOGY

Organism: Mus musculus
Source: MSigDB 2026.2.Mm, Mammalian Phenotype Ontology

any structural anomaly of the outer layers of solid, hard bone that covers spongy bone; consists of parallel osteons containing mineral deposits and interstitial lamellae

Members (176):
Itgb3 Abcb4 Col2a1 Frzb Ezh2 Esr2 Pkd1 Phospho1 Fig4 Inpp5d Gsn Sqstm1 Prdm5 Lrp5 Ppib Ank Pax8 Zfp467 Mstn Il6 Il6st Cnot3 Creb3l1 Rab33b Pcolce
Igf2 Csf1r Scube2 F2r Ccdc154 Flnb Il11 Mir188 Ascl5 Iapp Slc4a4 Akr1a1 Amer1 Ankrd11 Fzd9 Klf10 Vcp Tle4 Npffr2 Trpv5 Thrb Hspg2 Thbs2 Tent5a Gab2
Dnmt3a Fam210a Arhgap1 Cyp19a1 Clcn7 Thra Lgals3 Nos3 Dll3 Ctns Tnfsf14 Hivep3 Rrm2b Lmna Fgfr3 Gt(ROSA)26Sor Nfix Isg15 Spon1 Esr1 Nlrp3 Gulp1 Galnt3 Clec2d Ebf2
Kitl Samd4 Gsk3b Fos Son Snx10 Ncor2 Chad Wdr4 Mgp Gata1 Col1a1 Gulo Msx2 Tnfsf11 Apoe Fam20c Phex Mchr1 Slc10a7 Smurf1 Bmncr Dmd Clstn3 Eif2ak3
Irak3 Nfe2 Kl Acp2 Notch3 Ostm1 Src Suco Slc24a3 Mmp2 Pgr Gnptab Slc30a5 Ghr Slc39a13 Socs2 Ppard Adipoq Clec11a Siglec15 Ctsk Irs1 Sh3bp2 Tshr Cldn18
Runx2 Postn Bgn Vdr Tnfrsf11b P2ry13 Lrp4 Gna11 Tnfrsf11a Sost Jak1 Dmp1 Tcirg1 Zmpste24 Pls3 Tmem119 Wnt16 Cav1 Ifngr1 Stat1 Pthlh Cxxc5 Ighm P3h4 Sfrp4
Gja1 Il10 Notch2 Runx3 Galc Nos2 Pdia3 Wwox Lrrk1 Ccn3 Cd40lg Ager Terc Col1a2 Fgf23 Col12a1 Ano5 Foxn1 Notum Ibsp Cd40 Ifitm5 Pth Enam Csf1
Fgr

Exact source: MP:0003797
